Gene set: pyrophosphatase activity (GO:0016462)
Species: Drosophila melanogaster
Database: FlyEnrichr library GO Molecular Function 2018
Set type: genes annotated to a Gene Ontology molecular function

Genes (12):
Aps, CG12237, CG14212, CG17294, CG42249, CG5276, CG8128, CG8891, DCP2, Dcps, Nurf-38, pn
